phenol-containing compound metabolic process
Candida tropicalis MYA-3404, Gene Ontology annotations

The chemical reactions and pathways involving a phenol, any compound containing one or more hydroxyl groups directly attached to an aromatic carbon ring.

Identifier: GO:0018958
Synonyms: carbolic acid metabolic process; carbolic acid metabolism; hydroxybenzene metabolic process; hydroxybenzene metabolism; phenol-containing compound metabolism
Parent terms: is a metabolic process
Child terms with annotated genes: melanin metabolic process (1); catechol-containing compound metabolic process (2); phenol-containing compound catabolic process (2)
Aspect: biological process
Evidence codes: IEA electronic annotation

Genes annotated directly (1):
- ZCF25 (Zcf25p): acts upstream of or within, IEA

Further genes annotated to more specific terms (4):
- CTRG_01732 (uncharacterized protein)
- TPK1 (cAMP-dependent protein kinase catalytic subunit TPK1)
- CTRG_03917 (uncharacterized protein)
- CTRG_00171 (uncharacterized protein)
